Disease: malignant histiocytic disease
Species: Homo sapiens
Database: Alliance of Genome Resources disease annotations
Description: Distinctive neoplastic disorders of histiocytes. Included are malignant neoplasms of MACROPHAGES and DENDRITIC CELLS.
Identifier: DOID:2570
Synonyms: Malignant Histiocytic Disorder
Parent terms: is a histiocytosis; is a Neoplasms by Histologic Type
Evidence codes: IEA electronic annotation

Associated genes (1):
- RCBTB2 (RCC1 and BTB domain containing protein 2): implicated via orthology, IEA based on Rcbtb2 (Mmu)
